ribonuclease P activity
Sus scrofa, Gene Ontology annotations

Catalysis of the endonucleolytic cleavage of RNA, removing 5' extra nucleotides from tRNA precursor.

Identifier: GO:0004526
Synonyms: RNase P; tRNA 5' leader endonuclease activity
Parent terms: is a tRNA-specific ribonuclease activity; is a RNA endonuclease activity producing 5'-phosphomonoesters, hydrolytic mechanism
Aspect: molecular function
Evidence codes: IBA biological aspect of ancestor; IEA electronic annotation

Genes annotated directly (7):
- PRORP (protein only RNase P catalytic subunit): enables, IEA; IBA
- RPP38 (ribonuclease P/MRP subunit p38): contributes to, IBA; IEA
- Sus scrofa (pig) Nuclear RNase P (multiple genes): enables, IEA
- Sus scrofa (pig) Nuclear RNase P (ENSSSCG00000020439.2): enables, IEA
- POP1 (POP1 homolog, ribonuclease P/MRP subunit): contributes to, IBA; IEA
- Sus scrofa (pig) Nuclear RNase P (ENSSSCG00000021726.3): enables, IEA
- POP5 (POP5 homolog, ribonuclease P/MRP subunit): contributes to, IEA | enables, IEA

Genes annotated directly: contributes to, IEA (5):
POP4, POP7, RPP21, RPP25, RPP30

Complexes and other annotated entities (32):
- Nuclear RNase P (ENSSSCG00070024294.1): enables, IEA
- Nuclear RNase P (ENSSSCG00015063838.1, ENSSSCG00050053810.1): enables, IEA
- Nuclear RNase P (ENSSSCG00035070168.1): enables, IEA
- Nuclear RNase P (ENSSSCG00030062423.1): enables, IEA
- Nuclear RNase P (ENSSSCG00015043411.1): enables, IEA
- Nuclear RNase P (ENSSSCG00055000026.1): enables, IEA
- Nuclear RNase P (ENSSSCG00025071082.1, ENSSSCG00065064803.1): enables, IEA
- Nuclear RNase P (ENSSSCG00035020601.1): enables, IEA
- Nuclear RNase P (ENSSSCG00040052358.1, ENSSSCG00070019440.1): enables, IEA
- Nuclear RNase P (ENSSSCG00015068518.1): enables, IEA
- Nuclear RNase P (ENSSSCG00045005852.1, ENSSSCG00070019568.1): enables, IEA
- Nuclear RNase P (ENSSSCG00065031765.1): enables, IEA
- Nuclear RNase P (ENSSSCG00015078781.1): enables, IEA
- Nuclear RNase P (ENSSSCG00040046147.1, ENSSSCG00050064325.1): enables, IEA
- Nuclear RNase P (ENSSSCG00060030980.1): enables, IEA
- lncRNA (ENSSSCG00000030338.2): enables, IEA
- Nuclear RNase P (ENSSSCG00060009972.1): enables, IEA
- Nuclear RNase P (ENSSSCG00040075037.1): enables, IEA
- Nuclear RNase P (ENSSSCG00005023412.1, ENSSSCG00045018382.1): enables, IEA
- Nuclear RNase P (ENSSSCG00035002814.1): enables, IEA
- Nuclear RNase P (ENSSSCG00060018457.1): enables, IEA
- Nuclear RNase P (ENSSSCG00055019869.1): enables, IEA
- Nuclear RNase P (ENSSSCG00025026188.1): enables, IEA
- Nuclear RNase P (ENSSSCG00030003151.1): enables, IEA
- Nuclear RNase P (multiple genes): enables, IEA
- Nuclear RNase P (ENSSSCG00015048556.1): enables, IEA
- Nuclear RNase P (ENSSSCG00050002271.1): enables, IEA
- Nuclear RNase P (ENSSSCG00060070752.1): enables, IEA
- Nuclear RNase P (ENSSSCG00030039491.1): enables, IEA
- Nuclear RNase P (ENSSSCG00005024965.1, ENSSSCG00040020293.1, ENSSSCG00060032227.1): enables, IEA
- Nuclear RNase P (ENSSSCG00030050093.1): enables, IEA
- Nuclear RNase P (ENSSSCG00030049149.1): enables, IEA
